# 2-Fluoroadenosine BOSS

Organism: Homo sapiens
Source: Enrichr library DSigDB
Set type: genes related to a drug: targets, kinase assay hits, perturbation signatures and literature links
Resource: http://tanlab.ucdenver.edu/DSigDB/DSigDBv1.0/

Genes (79):
SMAD3, TNF, IL2RA, CREBRF, CD34, OPN1SW, TP53, SAA1, ATXN2, PGP, BCL2L1, HIF1A, NCOA1, IDH1, IGH, MITF, NR5A1, IL2, AP5M1, CASP3, PAX8, RGS4, AURKB, ATM, NR5A2,
CD4, YWHAG, STAT3, CD19, BCL2, STAT1, MTX1, SULT2A1, MCL1, USO1, ATR, CD52, FCER2, CSF3, IFNG, INS, FXYD5, PRNP, CR1, DCK, IL4, NR2E3, CEBPZ, CSF2, CXCL12,
TDP1, GLP1R, EPAS1, NSG1, TMED1, ZMYND10, FOXP3, NR2F2, NFE2L2, OPRM1, KLK8, LDHA, CD55, IL15, PGAP1, MDM2, GMNN, PLXNA3, HBB, MDM4, TNFRSF10B, PR@, NCOA2, NCOA3, CD40LG,
CD8A, IL1B, CFTR, EFS
